Set: chp2
Organism: Homo sapiens
Source: Harmonizome dataset GeneRIF Biological Term Annotations
Set type: biological term
Association: gene-biological term associations from literature-supported statements describing functions of genes
Measurement: association by literature curation
calcineurin-like EF-hand protein 2. This gene product is a small calcium-binding protein that regulates cell pH by controlling plasma membrane-type Na+/H+ exchange activity. This protein shares sequence similarity with calcineurin B and can bind to and stimulate the protein phosphatase activity of calcineurin A (CnA) and functions in the calcineurin/NFAT (nuclear factor of activated T cells) signaling pathway. Another member of the CHP subfamily, Calcineurin B homologous protein 1, is located on Chromosome 15 and is an inhibitor of calcineurin activity and has a genetic phenotype associated with Parkinson's Disease (OMIM:606988). This gene was initially identified as a tumor-associated antigen and was previously referred to as Hepatocellular carcinoma-associated antigen 520. [provided by RefSeq, Jul 2013] (NCBI Entrez Gene Database, 63928)

Genes (6):
- CHP1 (calcineurin like EF-hand protein 1)
- CHP2 (calcineurin like EF-hand protein 2)
- PPP3CA (protein phosphatase 3 catalytic subunit alpha)
- SLC9A1 (solute carrier family 9 member A1)
- TESC (tescalcin)
- NFATC3 (nuclear factor of activated T cells 3)
